GO term: mannan binding
Species: Macaca mulatta
Database: Gene Ontology annotations
Description: Binding to mannan.
Identifier: GO:2001065
Parent terms: is a polysaccharide binding
Aspect: molecular function
Evidence codes: IEA electronic annotation

Genes annotated directly (1):
- REG4 (regenerating family member 4): enables, IEA
